regulation of long-term neuronal synaptic plasticity
Homo sapiens, Harmonizome dataset GO Biological Process Annotations 2023

A process that modulates long-term neuronal synaptic plasticity, the ability of neuronal synapses to change long-term as circumstances require. Long-term neuronal synaptic plasticity generally involves increase or decrease in actual synapse numbers. (Gene Ontology, GO_0048169)

Link: http://amigo.geneontology.org/amigo/term/GO_0048169
Set type: biological process
Association: gene-biological process associations from curated gene annotations
Measurement: association by literature curation

Genes (11):
- APP (amyloid beta precursor protein)
- CAMK2B (calcium/calmodulin dependent protein kinase II beta)
- DLG4 (discs large MAGUK scaffold protein 4)
- DRD2 (dopamine receptor D2)
- NETO1 (neuropilin and tolloid like 1)
- NEURL1 (neuralized E3 ubiquitin protein ligase 1)
- NPTN (neuroplastin)
- RAB5A (RAB5A, member RAS oncogene family)
- SHANK3 (SH3 and multiple ankyrin repeat domains 3)
- SYNGR1 (synaptogyrin 1)
- SYP (synaptophysin)
